microRNA set: cellular response to topologically incorrect protein (GO:0035967)
Species: Homo sapiens
Database: miEAA, GO Annotations indirect mature

microRNAs (5):
- hsa-miR-548m
- hsa-miR-22-3p
- hsa-miR-675-5p
- hsa-miR-335-5p
- hsa-miR-181a-5p
